Organism: Homo sapiens
Source: ChEA3 tissue library, prostate
Content: genes co-expressed with the factor in samples of this tissue

Co-expressed genes (300):
USP24, SNIP1, DNAJC16, RP11-244H3.4, MTF2, FOXJ3, RSBN1, GDAP2, ZMYM6, GPBP1L1, MASP2, PHTF1, PKN2, FPGT-TNNI3K, ZZZ3, STXBP3, EFCAB7, RP11-767N6.2, DDX20, RHBDL2, RP11-486B10.4, PTPN22, FRRS1, SEPTIN14, CEPT1,
CD101, TRMT13, RNPC3, KCNA3, MIER1, DCDC2B, ZFP69, GTF2B, EYA3, DDI2, USP48, RP11-345P4.6, SPATA1, MTF1, ELOCP19, ZFYVE9, RP5-864K19.6, TMEM167B, TRIM33, HIPK1, S100PBP, SH3GLB1, RBM15, SYDE2, TLCD4-RWDD3,
SLC5A9, RP11-465B22.3, RPS15AP10, ZNHIT6, CCDC17, NPPA, SLC30A2, RPL5P4, GBP5, CD58, GNAI3, ARMH1, GMEB1, PYHIN1, WDR47, SPAG17, TSSK3, PUM1, SLC22A15, ZMYM1, KCNA2, RP11-58A11.2, RP11-490K7.4, EFCAB14, DPYD,
MDS2, CTTNBP2NL, ZMYM4, EVI5, AGMAT, GPR61, GFI1, DHDDS, ZYG11B, OTUD3, RSPO1, SYT6, GJA9, RP11-201O14.1, SLC2A3P2, SLC30A7, RBMXL1, ANKRD13C, EPS15, EEIG2, DYNLT4, RP5-1052I5.2, CSMD2, ZNF644, XKR8,
TAL1, ZNF683, ZFP69B, MOB3C, BMP8A, DENND2D, ZSCAN20, AGO4, JAK1, SLC1A7, ERICH3, NAP1L4P1, C1orf162, FGGY, CIROZ, PLPPR4, LZIC, TNFRSF8, COL24A1, RP11-182I10.2, AKR7L, ADORA3, RP11-275F13.3, TSEN15P2, MCOLN2,
RP3-476K8.4, RBP7, SHISAL2A, FAAHP1, TFAP2E, PAFAH2, RP11-182I10.1, AL365202.1, RNF19B, CPLX4, KRT18P57, IFNLR1, AMY2B, MYCL, LURAP1, PPIEL, DNAI4, NDE1P2, TNNI3K, ANO7L1, LRRC8C, SMIM1, CAGE1, MYSM1, PRDM14,
TPRXL, VTCN1, PDIK1L, ST7L, TEX38, RRAGC, SLC25A34, PPM1J, TAF12, CIMIP5, FTH1P1, TEKT2, MACO1, RPS15AP6, CPLANE2, CFAP276, AJAP1, BCL10, SLFNL1, ZSWIM5, TMIGD3, HMGB3P9, BCL2L15, RP11-460G11.2, EXTL1,
KAZN, AC000367.1, LCK, PAPOLG, TMA16P2, RP4-631H13.6, RWDD3, UBXN10, RP4-635E18.9, CDC14A, APOC1P1, TRIT1, SIKE1, SPATA6, RIT1, C1QTNF12, CD160, RHCE, IL23R, CCDC163, RP1-39G22.4, HSD3BP5, TTC22, PAX4, RP4-803A2.2,
RPEP3, KIF17, RP11-4K3__A.3, CIMAP2, RP11-44F14.1, STX12, ZNF736P9Y, RP1-134O19.3, FUBP1, IARS2P1, BEST4, MKNK1, TM2D1, INKA2, PRDM2, JRKL, RP4-730K3.3, ABCA4, LLNLF-173C4.2, ST6GALNAC3, OR7A5, STPG1, HTR3B, RAB42, PDE4B,
GBP1, SLC2A14, WNT4, RP4-740C4.5, OXCT2, RAVER2, PTBP2, GIPC2, HNRNPA1P68, DNAI3, UBE2V2P4, FAM229A, RP11-5P18.1, ATG4C, KYAT3, RP11-460I13.6, ZMYND12, ACTG1P20, C1orf174, FPGT, BEND5, DDX11L1, SPATA21, PLA2G5, OTUD6A,
SYF2, SNTG1, ANKRD13C-DT, BHMT, CLCC1, CTBS, FCGR1BP, FAM167B, PGAM1P11, CELA2B, AP4B1, GAPDHP33, CORT, CALML6, CD300LD, HSD3BP4, DISP3, ANKRD55, SVBP, AC008914.1, L1TD1, MPL, TMPRSS11B, TSLIG1, GPATCH3,
AKR7A3, NRDC, SLC24A2, CA6, ACP7, SLC71A1, CYP21A1P, FNDC7, ZNF691, TUT4, ZNF326, CELA2A, CACHD1, PRDX3P2, FBXO48, OMA1, ZBP1, MYBPC3, RP4-641G12.3, LEPR, DIRAS3, RP11-680E19.1, MCM9, CTRC, EXO5

Transcription factor: RLF (RLF zinc finger)
